Dantrolene
Homo sapiens, Harmonizome dataset CTD Gene-Chemical Interactions

The hydrazone resulting from the formal condensation of 5-(4-nitrophenyl)furfural with 1-aminohydantoin. (Chemical Entities of Biological Interest Ontology, CHEBI_4317)

Link: http://ctdbase.org/detail.go?type=chem&acc=D003620
Set type: chemical
Association: gene-chemical associations by manual literature curation
Measurement: association by literature curation

Genes (31):
ABCG2, ATF4, BCL2, BDNF, CAPN1, CAPN2, CAPN3, CASP3, CCL5, CYP1A1, CYP1A2, DDIT3, EDN1, EIF2AK3, EIF2S1, GFAP, HSPA5, IGF1, IGF2, IL10, KCNH2, KCNJ11, LEP, MEF2A, MEF2C,
NEFL, NEFM, RYR1, RYR2, TNF, VIM
